# establishment of spindle localization

Organism: Rattus norvegicus
Source: Gene Ontology annotations
Aspect: biological process
Evidence codes: IEA electronic annotation; ISO sequence orthology; ISS sequence or structural similarity

The directed movement of the spindle to a specific location in the cell.

Genes annotated directly (1):
- Cfl1 (cofilin 1): involved in, ISS; IEA; ISO

Genes annotated directly: involved in, ISO (5):
- Dync1h1 (dynein cytoplasmic 1 heavy chain 1)
- Nlrp5 (NLR family, pyrin domain containing 5)
- Ooep (oocyte expressed protein)
- Tle6 (TLE family member 6, subcortical maternal complex member)
- Zbed3 (zinc finger, BED-type containing 3)

Further genes annotated to more specific terms (49):
- Arhgef2 (Rho/Rac guanine nucleotide exchange factor 2)
- Bccip (BRCA2 and CDKN1A interacting protein)
- Ccdc66 (coiled-coil domain containing 66)
- Cdk5rap2 (CDK5 regulatory subunit associated protein 2)
- Cenpa (centromere protein A)
- Clasp1 (cytoplasmic linker associated protein 1)
- Clasp2 (cytoplasmic linker associated protein 2)
- Dctn1 (dynactin subunit 1)
- Dynlt1 (dynein light chain Tctex-type 1)
- Enkd1 (enkurin domain containing 1)
- Fgf10 (fibroblast growth factor 10)
- Fmn2 (formin 2)
- Gja1 (gap junction protein, alpha 1)
- Gpsm1 (G-protein signaling modulator 1)
- Gpsm2 (G-protein signaling modulator 2)
- Hdac3 (histone deacetylase 3)
- Htt (huntingtin)
- Inppl1 (inositol polyphosphate phosphatase-like 1)
- Itgb1 (integrin subunit beta 1)
- Kat5 (lysine acetyltransferase 5)
- Kpnb1 (karyopherin subunit beta 1)
- Llgl1 (LLGL scribble cell polarity complex component 1)
- Map4 (microtubule-associated protein 4)
- Mapre1 (microtubule-associated protein, RP/EB family, member 1)
- Mcph1 (microcephalin 1)
- Misp (mitotic spindle positioning)
- Mos (MOS proto-oncogene, serine/threonine kinase)
- Myh9 (myosin, heavy chain 9)
- Ndc80 (NDC80 kinetochore complex component)
- Nde1 (nudE neurodevelopment protein 1)
- Ndel1 (nudE neurodevelopment protein 1-like 1)
- Nsfl1c (NSFL1 cofactor)
- Numa1 (nuclear mitotic apparatus protein 1)
- Nusap1 (nucleolar and spindle associated protein 1)
- Pafah1b1 (platelet-activating factor acetylhydrolase 1b, regulatory subunit 1)
- Pax6 (paired box 6)
- Pkhd1 (PKHD1 ciliary IPT domain containing fibrocystin/polyductin)
- Sapcd2 (suppressor APC domain containing 2)
- Ska1 (spindle and kinetochore associated complex subunit 1)
- Ska2 (spindle and kinetochore associated complex subunit 2)
- Ska3 (spindle and kinetochore associated complex subunit 3)
- Spag5 (sperm associated antigen 5)
- Spdl1 (spindle apparatus coiled-coil protein 1)
- Spire1 (spire-type actin nucleation factor 1)
- Spire2 (spire-type actin nucleation factor 2)
- Spry1 (sprouty RTK signaling antagonist 1)
- Spry2 (sprouty RTK signaling antagonist 2)
- Ubxn2b (UBX domain protein 2B)
- Zw10 (zw10 kinetochore protein)

Identifier: GO:0051293
Synonyms: establishment of spindle localisation; spindle positioning
Parent terms: is a microtubule cytoskeleton organization; is a establishment of localization in cell; is a spindle localization; is a establishment of organelle localization
Child terms with annotated genes: establishment of mitotic spindle localization (38); establishment of spindle orientation (42); establishment of meiotic spindle localization (8)
